Gene list: PMC8725252-12864 2021 8243 MOESM6 ESM.xls-down Exp Vs Ctrl-Unnamed 8
Species: Homo sapiens
Database: Enrichr library Rummagene signatures
Study: PMC8725252
Set type: gene sets mined from supplementary tables of open-access papers
Resource: https://rummagene.com/

Labelled down (1608):
ABCA1, ABCC9, ABCG1, ABHD17B, ABHD17C, ABHD2, ABHD5, ABL1, ABL2, ABRACL, ACAD11, ACAD8, ACBD3, ACOT12, ACP3, ACSL4, ACTRT3, ACVR1C, ACYP2, ADAMTS6, ADCK1, ADCY8, ADD2, ADGRL4, ADPGK,
ADSS2, AFF4, AFTPH, AGAP1, AHI1, AHR, AIM2, AK9, AKAP11, AKAP12, AKAP17A, AKAP17BP, AKR1B1, AKT1S1, ALG3, ALKBH8, ALS2, AMD1, AMIGO1, AMIGO2, AMIGO3, AMOTL1, AMPD3, ANGPTL1, ANK1,
ANKAR, ANKRD29, ANKRD50, ANO6, AOPEP, AP1AR, AP4S1, APLNR, APOOL, APP, AQP11, ARCN1, AREG, ARFIP2, ARHGAP22, ARHGAP24, ARHGAP42, ARHGEF3, ARL4C, ARL5A, ARL5B, ARMC9, ARMCX2, ARMCX3, ARMCX6,
ARRDC3, ARSB, ARSG, ARV1, ASAH2, ASB7, ASL, ASMT, ASPNAT, ASXL2, ATE1, ATF7IP, ATG101, ATG12, ATP13A3, ATP2A2, ATP2A3, ATP2B1, ATP6V0A2, ATP6V0B, ATP6V1C1, ATP6V1E1, ATP6V1G1, ATXN1, ATXN7L1,
AUH, AVEN, AVL9, AVPI1, B9D1, BACH1, BATF2, BCAP31, BCAT1, BCL2A1, BCL7B, BCLAF1, BCR, BDH1, BDKRB1, BDKRB2, BDNF, BEST1, BET1, BEX1, BEX2, BEX4, BHMT2, BICC1, BICD1,
BIRC8, BLOC1S2, BLOC1S4, BLZF1, BMP2, BMP2K, BMP5, BNIP2, BOD1, BOD1L2, BOLA2, BOLA2B, BORCS7, BPNT2, BRI3, BRPF3, BST2, BTBD3, BTC, BTN2A1, BTN2A2, BTN2A3P, C1GALT1C1, C1QTNF9, C1QTNF9B,
C2, C3AR1, CA9, CAAP1, CACNA1G, CACNA2D3, CADM1, CADM2, CADM4, CALB2, CAMK4, CAMKK1, CAPG, CAPN3, CARD6, CARF, CASD1, CASP1, CATSPERB, CATSPERE, CAVIN3, CAVIN4, CBLL1, CBLL2, CBX5,
CCDC117, CCDC149, CCDC186, CCDC59, CCDC66, CCDC7, CCDC87, CCDC89, CCDC91, CCIN, CCL2, CCL20, CCL21, CCL26, CCL7, CCL8, CCN5, CCNJ, CCRL2, CCT6B, CD24, CD274, CD4, CD55, CD68,
CD74, CDC42BPA, CDC42EP2, CDC42SE1, CDC50A, CDC6, CDCP1, CDH13, CDH2, CDHR1, CDK14, CDK17, CDK20, CDK2AP2, CDO1, CDR2, CDR2L, CDS1, CEACAM1, CEACAM19, CEACAM3, CEACAM4, CEACAM5, CEACAM6, CEACAM7,
CEP120, CEP135, CEP170, CEP43, CEP97, CFAP184, CFAP251, CFAP263, CFAP44, CFAP58, CFL2, CGAS, CH25H, CHAC2, CHCHD4, CHEK2, CHMP5, CHMP7, CHORDC1, CHST11, CHST2, CIP2A, CISD2, CLCA2, CLCF1,
CLDN1, CLDN11, CLDND1, CLINT1, CLIP1, CLK4, CMPK2, CMTR2, CNDP2, CNIH3, CNNM1, CNNM3, CNOT3, CNOT6, CNPY2, CNST, CNTLN, COA7, COL13A1, COL24A1, COL4A3, COL8A1, COQ10B, COX17, CPEB4,
CPED1, CPLANE1, CPNE4, CPSF2, CPXM2, CREBRF, CRELD2, CREM, CRPPA, CSF2, CSF2RA, CSF3, CSGALNACT1, CSGALNACT2, CSRNP2, CST11, CST6, CTAGE1, CTAGE15, CTAGE4, CTAGE6, CTAGE8, CTAGE9, CTBS, CTNNA2,
CTNS, CTPS1, CTSH, CTSS, CTSW, CTSZ, CTTNBP2NL, CWC22, CXCL1, CXCL10, CXCL16, CXCL2, CXCL3, CXCL5, CXCL6, CYB5R4, CYCS, CYFIP2, CYLD, CYP27B1, CYP8B1, CYTH2, CYYR1, DACT1, DAP,
DAPK2, DAZAP1, DAZAP2, DCBLD2, DCTN6, DDA1, DDHD1, DDI2, DDIT3, DDX10, DDX18, DDX28, DDX5, DDX52, DDX60, DENND1A, DERL2, DET1, DFFA, DGKE, DHCR7, DHRSX, DHX36, DHX58, DKC1,
DLC1, DMKN, DNAAF19, DNAJA4, DNAJB11, DNAJB14, DNAJB9, DNAJC12, DNAJC16, DNAJC2, DNAJC24, DNAJC3, DNASE1L1, DNER, DNHD1, DNLZ, DOK1, DPH2, DPH7, DPP4, DPY19L3, DRAM1, DRC10, DRC8, DTWD2,
DTX3L, DUSP10, DUSP4, DUSP6, DYRK3, E2F5, E2F7, EAF2, EARS2, ECHDC2, EDN1, EDNRA, EEF1E1, EFNA2, EGFR, EGR2, EHF, EID3, EIF1AX, EIF1AY, EIF1B, EIF2AK2, EIF2AK3, EIF3A, ELAC1,
ELK4, ELP1, EMC7, EMSY, ENDOU, ENG, ENOX2, ENPP2, ENPP4, ENSA, ENTPD1, ENTPD8, EPC2, EPGN, EPHA5, EPM2A, ERCC2, ERGIC2, ERLEC1, ERMN, ERO1B, ESF1, ESM1, ESYT3, ETNK1,
ETS1, ETV1, ETV3, EVA1A, EVI2A, EVI2B, EXOC4, EXOC7, EXOSC4, EXT1, EYA4, FAF2, FAHD1, FAM111A, FAM13B, FAM151B, FAM168B, FAM174A, FAM199X, FAM20A, FAM221A, FAM3C, FAP, FARSA, FBXL20,
FBXO11, FBXO16, FBXO28, FDX2, FERMT3, FEZ2, FGF10, FGF2, FHAD1, FICD, FIP1L1, FJX1, FKBP11, FKBP2, FLACC1, FLAD1, FLRT2, FMNL1, FNDC3A, FNIP1, FOLR1, FOLR2, FOLR3, FOSL1, FOXA3,
FOXD1, FOXD4, FOXD4L1, FOXD4L3, FOXD4L4, FOXD4L5, FOXD4L6, FOXL2, FOXQ1, FRMD5, FRMD6, FRS2, FSIP1, FST, FUCA1, FUS, FZD1, FZD2, FZD9, GAD1, GALNT18, GALNT3, GALNT7, GBA1, GBA2,
GBP1, GBP2, GBP3, GBP5, GCOM1, GDF15, GDPD1, GFM2, GFPT1, GIGYF2, GIN1, GJA1, GKAP1, GLCE, GLIPR1, GLRB, GLYCTK, GMFG, GMPPB, GMPR, GNA13, GNA14, GNE, GNG11, GNL3,
GNMT, GOLGA3, GOLGA4, GOLPH3L, GOLT1B, GON4L, GOPC, GORAB, GOSR2, GOT1, GPATCH4, GPCPD1, GPNMB, GPR107, GPR160, GPR183, GPR33, GPR68, GPRC5A, GRB2, GREM1, GRIA3, GRIN2A, GSC, GSDMA,
GSTO1, GTF2IRD2, GTF2IRD2B, GTPBP4, GUCY1A2, GYPA, GYPB, GYPE, GZF1, H1-0, H1-2, H2AC18, H2AC19, H2AC25, H2AC4, H2AC8, H2BC13, H2BC18, H2BC5, H3C13, H3C14, H3C15, H3C2, HAGH, HARBI1,
HBEGF, HCLS1, HDX, HECA, HERC6, HERPUD1, HES1, HEXIM1, HFE, HGF, HGFAC, HIF1A, HINT3, HLA-DMB, HLA-DRA, HLA-DRB1, HLA-DRB3, HLA-DRB4, HLA-DRB5, HM13, HMCN1, HMGA2, HNRNPAB, HOMER3, HORMAD2,
HPCAL4, HPS1, HS2ST1, HSD17B2, HSF2BP, HSFY1, HSFY2, HSP90B1, HSP90B2P, HSPA13, HSPA5, HSPA9, HSPBAP1, HSPH1, HTATIP2, HTR7, HYI, HYPK, IDO1, IDS, IER3, IER5L, IFI27, IFI27L1, IFI27L2,
IFI35, IFI44, IFI44L, IFIH1, IFIT1, IFIT1B, IFIT2, IFIT3, IFNE, IFRD1, IFT43, IFT81, IGFBP3, IKBKB, IKZF5, IL12A, IL13RA2, IL18R1, IL18RAP, IL1B, IL1RN, IL23A, IL24, IL33, IL6,
ILKAP, ING1, ING3, INHBA, INPP4A, INPP4B, INPP5B, INTS6, IP6K1, IP6K2, IPPK, IQCB1, IQCC, IRF1, IRF9, ISG15, ISG20, ITGA1, ITGB3, ITIH5, ITPKA, ITPRID2, IVNS1ABP, IZUMO1R, JMJD1C,
JMJD4, JMY, JUND, KCNE5, KCNJ15, KCNJ8, KCNK1, KCNRG, KCTD12, KCTD13, KCTD4, KDM4C, KDM7A, KIAA1549, KIAA1958, KICS2, KIF13A, KIFC3, KLF12, KLHDC4, KLHDC7B, KLHL2, KLHL24, KLHL34, KLK1,
KLK8, KLKB1, KRT33A, KRT74, KRTAP1-1, KRTAP1-3, KRTAP1-4, KRTAP1-5, KRTAP10-1, KRTAP10-10, KRTAP10-11, KRTAP10-12, KRTAP10-2, KRTAP10-3, KRTAP10-4, KRTAP10-5, KRTAP10-6, KRTAP10-8, KRTAP10-9, KRTAP19-3, KRTAP20-2, KRTAP4-11, KRTAP4-3, KRTAP4-5, KRTAP5-10,
KRTAP5-2, KRTAP5-4, KRTAP5-7, KRTAP5-8, KTN1, KYNU, LACC1, LACTB, LAG3, LAMA3, LAMC2, LAMP3, LANCL2, LANCL3, LAPTM5, LARP1B, LARP4, LARP6, LAT, LBX2, LCA5L, LCE1B, LCE1C, LCE1E, LCE1F,
LCMT2, LCOR, LDB1, LDLRAD4, LEMD3, LGALS8, LGALS9, LGALS9B, LGALS9C, LGR4, LHFPL2, LHX8, LIG3, LILRA5, LIMS1, LIMS2, LIN7C, LIPT1, LMAN1, LMO4, LMTK1, LOXL4, LPXN, LRMDA, LRP12,
LRP8, LRPAP1, LRRC37A, LRRC37A2, LRRC37A3, LRRC37B, LRRC46, LRRN3, LSG1, LTBP1, LTV1, LUM, LURAP1L, LXN, LY6E, LY6K, LY96, LYPD1, LYSET, LYSMD2, LYSMD3, MAFF, MAGIX, MAMDC4, MAN1A2,
MANF, MAP1LC3B, MAP1LC3B2, MAP2K3, MAP3K14, MAP3K4, MAP3K7, MAPK10, MAPK13, MAPK8, MAT2B, MBLAC1, MBNL2, MBOAT7, MCL1, MCOLN3, MCTP2, MDC1, MECP2, MEDAG, MEIG1, MEPCE, MESD, MET, METTL1,
METTL8, MFSD12, MFSD6, MGA, MGAT4A, MIA2, MICA, MICB, MILR1, MINPP1, MIS12, MLPH, MMP1, MMP10, MMP20, MMP25, MMP3, MOAP1, MPC2, MPHOSPH6, MPV17L, MPV17L2, MPZL1, MROH6, MROH8,
MROH9, MRPL2, MRPL54, MRPS18C, MRPS28, MSANTD3, MSRA, MT1X, MT2A, MT3, MTHFD2L, MTMR3, MTUS1, MTX3, MX1, MX2, MXD1, MXRA7, MYBBP1A, MYD88, MYDGF, MYMK, MYO1B, MYO5A, MYSM1,
MYZAP, N4BP1, NAA16, NAA30, NAA40, NAB1, NAF1, NAGPA, NAMPT, NANP, NAV3, NBN, NBR1, NCKAP5, NCOA3, NCOR1, NCS1, NDNF, NDP, NDST1, NECTIN3, NEDD1, NEDD4, NEDD4L, NEFM,
NEK4, NEK7, NETO2, NFAT5, NFE2, NFKBIZ, NFXL1, NFYA, NGF, NGLY1, NHERF4, NHLRC1, NIBAN1, NINJ1, NIPAL2, NIPBL, NKX6-1, NLGN2, NLGN4X, NLGN4Y, NLRP1, NLRP10, NME1, NOL6, NOLC1,
NOP16, NOP2, NOP56, NOX4, NPTX1, NR1D1, NR2F2, NR3C1, NRDE2, NRG1, NRP1, NRP2, NSD2, NSUN2, NT5E, NTM, NTRK2, NUCB2, NUDT14, NUDT9, NUMB, NUP35, NUP98, NUS1, NVL,
NXF1, OAS1, OAS2, OAS3, OASL, OCIAD2, OCLN, OGFOD1, OGFRL1, OGT, OLAH, OPCML, OR10A2, OR10A5, OR10A6, OR1Q1, OR2B6, ORAI1, OSBP, OSBPL1A, OSBPL3, OSBPL8, OSGIN2, OSTM1, OTUD1,
P2RY1, P3H2, PABIR2, PACC1, PAFAH1B2, PAG1, PALB2, PALM2AKAP2, PALMD, PAM, PAMR1, PAPOLG, PAQR5, PARM1, PARP11, PARP9, PATL1, PAX3, PBRM1, PBX1, PBX2, PCDH10, PCDH15, PCGF1, PCNX4,
PCSK5, PDCD1LG2, PDE12, PDE1C, PDE4DIP, PDE9A, PDPN, PECAM1, PET117, PFDN2, PFDN6, PGA3, PGA4, PGA5, PGF, PGM3, PGP, PGPEP1, PHACTR3, PHC3, PHF7, PHLDA1, PI4K2A, PICALM, PICK1,
PID1, PIGA, PIGP, PIGW, PIK3C2A, PIKFYVE, PILRB, PIM3, PIP4K2B, PIP5K1A, PITPNC1, PJA1, PKD2L1, PKD2L2, PLA2G4A, PLA2G4C, PLAC8L1, PLAT, PLAU, PLAUR, PLCB1, PLCG2, PLEK2, PLK3, PLOD2,
PLP1, PLPP2, PLPP5, PLSCR1, PLXNC1, PMAIP1, PNMA8A, PNO1, PNP, PNPLA3, POGLUT1, POLR1B, POLR1C, POLR2M, POLR3H, PON3, POSTN, PPFIA1, PPFIBP1, PPIL1, PPP1R15A, PPP1R1C, PPP1R3F, PPP1R8, PPP2R1B,
PPP2R3B, PPP3R1, PPP4R2, PRDM4, PRDM5, PREX1, PRKAR1A, PRKG1, PRL, PRMT6, PROCR, PROSER1, PROSER2, PRP4K, PRRC1, PRSS21, PRXL2A, PSEN2, PSG1, PSG3, PSG4, PSG6, PSG7, PSG8, PSG9,
PSMC4, PSMD10, PSMD14, PSMD2, PSME2, PSME4, PSMG1, PSMG4, PTGES, PTGES2, PTGFRN, PTGS1, PTGS2, PTHLH, PTPN2, PTPN20, PTPN22, PTPRN, PTPRO, PTRH2, PVR, PYGO1, QSOX1, QTRT2, RAB17,
RAB27A, RAB27B, RAB38, RAB3B, RAB3IP, RAC2, RAI14, RAI2, RANBP2, RAPH1, RASA1, RASGRF2, RASL12, RASSF8, RB1CC1, RBBP6, RBBP8, RBM28, RBM41, RBPJ, RCAN1, RCSD1, RELCH, RELL2, REP15,
REPS1, RERG, RFX5, RGMB, RGS16, RGS2, RGS4, RGS7, RHBDD2, RIF1, RIGI, RIMBP3, RIMBP3B, RIMBP3C, RIMOC1, RIN3, RIOK2, RIPK2, RMC1, RMDN2, RMND5A, RND3, RNF146, RNF152, RNF180,
RNF182, RNF185, RNF19B, RNF217, RNF25, RNF26, RNF6, RNFT2, RNMT, RPAIN, RPGR, RPL28, RPL6, RPP38, RPRD1A, RPS4X, RPS6KA1, RPS6KA3, RRM2B, RRP1, RRP9, RRS1, RSAD2, RSBN1, RSF1,
RSPO3, RTL9, RTP4, RWDD2A, S100A13, S100A4, SALL1, SAMD12, SAMD15, SAMD4A, SAMD9L, SARAF, SAXO6, SAYSD1, SBSN, SCAF8, SCARF1, SCD, SCG5, SCIN, SCN3A, SCOC, SCYL2, SDAD1, SDF2,
SDF2L1, SEC11C, SEC23B, SEC61A2, SEC62, SECISBP2, SEL1L, SELENOI, SELENOK, SELENOS, SELENOT, SELPLG, SEMA3A, SEMA5A, SENP5, SERP2, SERPINA9, SERPINB8, SERPINE2, SERPINI1, SERTAD1, SERTAD2, SERTAD3, SESN2, SFRP1,
SGCD, SGIP1, SGK1, SGPL1, SH2B3, SH3BP4, SH3KBP1, SHB, SHBG, SHC3, SHISAL2A, SHLD2, SKIL, SLC15A3, SLC16A6, SLC20A1, SLC22A15, SLC22A4, SLC22A5, SLC27A2, SLC29A3, SLC30A6, SLC33A1, SLC35B1, SLC35B3,
SLC38A8, SLC3A2, SLC43A3, SLC45A4, SLC46A1, SLC66A1, SLC6A15, SLC6A6, SLC7A1, SLC7A14, SLC8A1, SLCO4A1, SLF2, SLTM, SMAD7, SMARCAD1, SMC5, SMG7, SMOC1, SMOX, SMTN, SMURF2, SNAPC1, SNCA, SNRPD1,
SNTB1, SNX19, SNX9, SOCS6, SON, SOX4, SP100, SP110, SPAG6, SPAST, SPATA24, SPATA9, SPECC1, SPESP1, SPHK1, SPHK2, SPINT1, SPOPL, SPRED2, SPRR2A, SPRR2B, SPRR2D, SPRR2E, SPRR2F, SPRR2G,
SPRY2, SPRYD4, SRGN, SRP19, SRPRB, SRPX2, SRRT, SRSF10, SRSF5, SS18, SSC5D, SSR1, SSX1, SSX2, SSX2B, SSX3, SSX4, SSX4B, SSX5, SSX6P, SSX7, SSX8P, SSX9P, ST3GAL5, ST3GAL6,
ST7, ST7L, ST8SIA4, STAC, STAMBPL1, STARD13, STARD4, STAT1, STC1, STC2, STEAP2, STK26, STK38L, STX16, STX1A, STX2, STX3, STYK1, SUCO, SUPT20H, SUPT3H, SUV39H2, SVIP, SYCE1L, SYNCRIP,
SYNGR2, SYT11, SYT14, SYTL2, SYVN1, TAB3, TAC1, TACSTD2, TADA2A, TAF1A, TAP2, TAPT1, TARS3, TBC1D15, TBC1D20, TBX3, TC2N, TCF4, TCHH, TCIM, TDRD1, TDRD7, TDRD9, TERF1, TFB2M,
TFPI2, TFPT, TFRC, TGFB2, TGFBI, TGIF1, TGM2, THEMIS2, THUMPD2, TIA1, TIGAR, TIMM10, TIMM17A, TIMP3, TIRAP, TLNRD1, TM4SF1, TM7SF2, TMED1, TMED10, TMED5, TMED6, TMED7, TMED7-TICAM2, TMEM132A,
TMEM138, TMEM140, TMEM170A, TMEM170B, TMEM192, TMEM200A, TMEM217, TMEM217B, TMEM237, TMEM240, TMEM255B, TMEM38B, TMEM39A, TMEM41B, TMEM53, TMEM71, TMEM86A, TMEM87B, TMF1, TMX4, TNC, TNFRSF10A, TNFRSF10B, TNFRSF10C, TNFRSF10D,
TNFRSF11B, TNFRSF14, TNFRSF1B, TNFSF13B, TNFSF15, TNFSF9, TNIK, TNKS, TOE1, TOMM34, TOP1, TOR1A, TP73, TPBG, TPD52, TPM1, TRAF3, TRAF3IP2, TRAPPC10, TRAPPC4, TREM1, TRIB1, TRIM21, TRIM23, TRIM39,
TRIM62, TRIM66, TRIM67, TRIO, TRIP11, TRMO, TRMT6, TRPC4, TSC22D1, TSPAN13, TSPYL2, TSSK3, TTC14, TTLL13, TUBA8, TUBE1, TULP3, TULP4, TXK, TXLNB, TXNDC11, TXNDC2, TXNL4B, UAP1L1, UBA6,
UBALD2, UBASH3B, UBE2Z, UBL4B, UBQLN1, UBXN1, UBXN8, UCHL3, UCK2, UCN2, UNC93A, UPF2, UPP1, USP18, USP35, USP36, USP41P, USP51, USP6NL, UTP14A, UTP14C, UTP15, UTP25, UTP3, VAX1,
VAX2, VEGFA, VEGFC, VEPH1, VIRMA, VMA12, VMO1, VPS13A, VPS26A, VPS50, VPS53, WBP4, WDFY2, WDR20, WDR25, WDR36, WDR73, WDSUB1, WRN, WTAP, XAF1, XBP1, XIAP, XIRP2, XRN1,
YAP1, YES1, YRDC, YTHDF3, YY1AP1, ZBTB21, ZBTB49, ZC2HC1C, ZC3H6, ZCCHC12, ZCCHC14, ZCCHC18, ZCCHC9, ZDHHC21, ZFP3, ZFP91, ZFYVE16, ZFYVE26, ZKSCAN7, ZMYND15, ZMYND19, ZNF182, ZNF202, ZNF235, ZNF239,
ZNF266, ZNF267, ZNF281, ZNF286A, ZNF286B, ZNF317, ZNF398, ZNF561, ZNF562, ZNF574, ZNF582, ZNF583, ZNF593, ZNF628, ZNF646, ZNF655, ZNF664, ZNF740, ZNF8, ZNF852, ZNF879, ZNHIT2, ZNHIT6, ZSCAN12, ZSCAN2,
ZSCAN25, ZSCAN29, ZSCAN5A, ZSCAN5B, ZSCAN5C, ZSCAN5DP, ZSWIM5, ZXDC
